vascular endothelial growth factor receptor-2 signaling pathway
Bos taurus, Gene Ontology annotations

The series of molecular signals initiated by a ligand binding to a vascular endothelial growth factor receptor-2 (VEGFR-2) on the surface of a target cell, and ending with the regulation of a downstream cellular process, e.g. transcription.

Identifier: GO:0036324
Synonyms: FLK-1 signaling pathway; KDR signaling pathway; VEGFR-2 signaling pathway; VEGFR2 signaling pathway
Parent terms: is a vascular endothelial growth factor receptor signaling pathway
Aspect: biological process
Evidence codes: IEA electronic annotation

Genes annotated directly: involved in, IEA (4):
- SLC31A1 (solute carrier family 31 member 1)
- DAB2IP (DAB2 interacting protein)
- KDR (kinase insert domain receptor)
- CLEC14A (C-type lectin domain containing 14A)
